Organism: Macaca mulatta
Source: Gene Ontology annotations
Aspect: molecular function
Evidence codes: IBA biological aspect of ancestor; IEA electronic annotation

Genes annotated directly (2):
- CD59 (CD59 molecule (CD59 blood group)): enables, IBA
- CR2: enables, IEA

Further genes annotated to more specific terms (12):
MASP2, PHB1, PTX3, APCS, CFHR5, CD93, MEGF10, CRP, VSIG4, C1QBP, CALR, CFH

GO term: complement binding
Binding to a component or product of the complement cascade.
Identifier: GO:0001848
Parent terms: is a protein binding
Child terms with annotated genes: complement component C1q complex binding (7); complement component C3a binding (1); complement component C3b binding (4); complement component C4b binding (1)
